Martes foina: curated Gene Ontology annotations
Source: UniProt-GOA
Evidence codes: ISS sequence or structural similarity

mitochondrial inner membrane (cellular component, GO:0005743)
- MT-CYB (Cytochrome b): located in, ISS
